Organism: Rattus norvegicus
Source: Rat Genome Database, Mammalian Phenotype annotations

Genes whose perturbation gives this phenotype (1):
- Tbc1d1 (TBC1 domain family member 1): PMID:28808062

Phenotype: abnormal carbohydrate metabolism
any anomaly in the chemical reactions and pathways involving a carbohydrate, including metabolic, catabolic and biosynthetic processes
Identifier: MP:0013243
Parent terms: is a abnormal metabolism
